Gene-disease associations from all sources, text mining included, DisGeNET
Organism: Homo sapiens

Gastric Inflammatory Myofibroblastic Tumor: ALK, CDK4, MDM2
Gastric Neuroendocrine Carcinoma: ALDH1A1, CDK5RAP3
Gastric Plexiform Fibromyxoma: DES
Gastric Precancerous Condition: CCND1
Gastric Schwannoma: NF2
Gastric Squamous Cell Carcinoma: CDKN2A, CDX2, H3P10
Gastric T-Cell Non-Hodgkin Lymphoma: TIA1
Gastric Varix: SST, STS, COX8A, PAEP, VWF
Gastric Xanthoma: PTGS2
Gastric candidiasis: PLD1
Gastric infection: IFNG, IL2RA, IDO1, ISG20, MEFV
Gastric irritation: EFL1
Gastric mucosal lesion: APOC3, CBLIF, MIF, MT3
Gastric or duodenal ulcer: HLA-DRB1, RBM45
Gastric retention: VIP, GER
Gastritis caused by bacterium: IL10
Gastritis cystica profunda: KRT7, TFF2, KCNE2
Gastroduodenal disorder: S100A8
Gastroduodenal haemorrhage: CYP2C9
Gastroduodenal intussusception: KIT
Gastroduodenitis: CD68
Gastroenteritis in children: FUT2, MPEG1
Gastroenteritis, Transmissible, of Swine: ATP1A1
Gastroenterocolitis: KLKB1
Gastroesophageal varices: CRP, CYP2D6, ACE, GABBR2
Gastrointestinal Crohn's disease: NOD2
Gastrointestinal Pain: GUCA2A, GUCA2B, GUCY2C
Gastrointestinal Stromal Tumor of the Gastrointestinal Tract: KIT
Gastrointestinal amyloidosis: LYZ, TTR, SPACA3
Gastrointestinal angiodysplasia: VWF, ACVRL1, ENG, HIF1A
Gastrointestinal arteriovenous malformation: ACVRL1, ENG, GLMN
Gastrointestinal atresia: SIN3A, TTC7A, FOXF1
Gastrointestinal cramps: CFTR
Gastrointestinal discomfort: GPT, RCBTB1, EHMT1, GOLGA6A
Gastrointestinal hamartomatous polyps: STK11, SMAD4, PTEN, TP53
Gastrointestinal hypomotility: ANO1
Gastrointestinal irritation: PTGS2, TPMT, PDE5A
Gastrointestinal malrotation: BBS1, GATA6, ZDHHC24
Gastrointestinal obstruction: MNX1
Gastrointestinal sensation: TRPV1
